ZKSCAN3 (zinc finger with KRAB and SCAN domains 3)
Homo sapiens, TransmiR v3, ChIP-seq

Level 1: binding at a predicted promoter (3):
hsa-mir-12136, hsa-mir-583, hsa-mir-378a

Level 2: binding at a promoter supported by high-throughput data (1):
- hsa-mir-7161
